Organism: Homo sapiens
Source: ChEA3 tissue library, other lower GI
Content: genes co-expressed with the factor in samples of this tissue

Co-expressed genes (300):
CCDC90B, KLRD1, CHD6, CCDC122, MTRFR, ZNF471, NBPF9, BDP1, ZNF26, RP11-124L9.2, MECOM, CCDC30, SFXN2, GSTO2, HNRNPA1P54, ZNF562, RDH16, BAZ2B, FBXL20, KCNJ6, MYLK3, TTC7B, PRRC2C, TOGARAM2, FBXL2,
INO80C, INTU, ALG11, USP8, KDM5A, C4BPB, CCDC171, ANKRD36C, ZNF8, ATXN3, RHEX, TVP23C, WTIP, RP11-619A10.1, POU5F2, INSYN2A, FAM186A, GIGYF2, FAM228B, KCNB1, ZNF844, HELB, MTO1, PCNX2, NOPCHAP1,
MPV17L, RP11-169L17.3, ANKRD36, EXPH5, SDCCAG8, ZNF430, CACNA1A, NBPF19, COA1, ZNF445, ZNF544, FRMD4B, HINFP, BOD1L1, ZNF611, ERVW-1, TFPI, RP11-551L14.4, CCDC125, MCPH1, RPS6KA5, SRGAP3, TEX9, RAD51D, ODF2L,
C6orf163, SPICE1, RP11-176H8.1, ZNF814, TATDN2P2, ZMYND8, KYNU, PCCA, C2CD3, SSTR2, EXOSC6, FYB2, EPC1, OLA1P3, SON, ZNF891, ESYT3, RSRC2, GLB1L3, WHAMMP3, SERPINA10, STK33, KAT7, ADAM32, ZNF431,
RP11-111M22.2, C8orf34, ZNF200, ZNF7, SLC24A2, KIR3DX1, VPS53, SPATA6L, SAG, MCF2L2, NXNL2, PLCB1, LHFPL5, SCRG1, MTRNR2L12, AC008072.1, RP13-213K19.1, ARL17B, CDKAL1, SLC35E3, CHCHD4P5, ATXN2, AP000769.1, ZNF652, XRRA1,
CYP46A1, ZNF875, FBXO15, DMAC2L, CEP295, PAAF1, MNAT1, CCDC144BP, FGF13, HYDIN, PCBD2, LCLAT1, GOLGA2P5, MEMO1, SMARCC1, SRGAP1, ANKRD12, ZBTB20, ELOC, NOL9, CFAP69, RGSL1, ZNF382, MKRN5P, FAM227A,
EFHC1, SIGLEC8, MAGI2, BCL7A, MMS22L, ZNF321P, MTRNR2L1, TNRC6B, ZNF506, TRPS1, RP11-124L9.1, CTD-2554C21.2, LARP1B, STAU2, EFCAB12, RP11-315D13.1, ZNF347, DNAH7, RP11-15J10.8, RP11-1264N5.1, AC005042.2, BPTF, CNTRL, FAM221A, CHST12,
PPFIBP1, TBC1D32, SPATA17, THADA, DNAH11, EFCAB6, HMGB1P41, RPAP2, SLFN12L, SCAPER, XRCC2, CC2D2A, SCART1, RP11-307A17.2, LRCH3, PPP1R9A, PCDHGA8, MDM4, TIGD1, ZNF713, PLEKHA5, RP11-775J23.2, DRC9, RFC1, SHOC1,
MTRNR2L4, RP11-484L7.2, GPATCH2, CCDC144CP, MLANA, AHI1, CCDC169, WDR31, ZNF774, SLC9A7, ZNF333, IFT38, AFG2A, DRC8, RP11-162A12.3, ZNF490, KIAA2012, ZNF675, XPNPEP3, RNF138P1, TMEM161B, GABPB2, AP4S1, RP11-402L5.2, ZC3H13,
OR7D2, CCDC144A, GPR18, AKAP9, TAS2R4, RP11-317B17.4, EPPIN, RP11-86K22.1, ZBTB8B, PGBD4, ASPA, IRGQ, TRAPPC2, NANOGP5, RP11-809N8.6, RP11-393I2.2, KCTD1, AP004289.1, SNX29P2, RSBN1L, PRDX3P4, RP4-620E11.4, AP002962.1, ZNF442, ZNF264,
RSKR, KIN, FLG2, ARID4B, C12orf76, GADL1, KCNV1, MESTP1, NPFFR1, NOTCH2NLA, OPHN1, UBAP2, UPF2, PCDHA4, TAF1D, SRMP2, ZNF66, KIF6, RHD, LRRC37A2, ZNF480, TMEM14EP, TRIM72, ZNF670-ZNF695, BCAS4,
AC009237.8, SNRPGP18, RASEF, KCNC4, ZNF250, AAK1, NANOG, GALR1, BEST1, DLEU1, ANGPT2, GFOD2, KMT2C, CRX, CNDP1, CHRM5, CFAP251, ANKLE1, RALGAPA1P1, ANKRD36B, AC002543.2, BBOF1, DPH6, PDE6A, RP1-37M3.8

Transcription factor: CTCFL (CCCTC-binding factor like)
